Organism: Homo sapiens
Source: CellMarker 2.0
Tissue: Peripheral blood
Condition: Colorectal Cancer

Marker genes (3):
- CCR8 (C-C motif chemokine receptor 8): experiment (PMID 33584715)
- FOXP3 (forkhead box P3): experiment (PMID 33584715)
- RTKN2 (rhotekin 2): experiment (PMID 33584715)

Cell type: Tumor regulatory T cell, Peripheral blood, Colorectal Cancer
Papers: Single-Cell Analysis Reveals Characterization of Infiltrating T Cells in Moderately Differentiated Colorectal Cancer. Frontiers in immunology 2021 (PMID 33584715)
